# biotin binding

Organism: Rattus norvegicus
Source: Gene Ontology annotations
Aspect: molecular function
Evidence codes: IDA direct assay; IEA electronic annotation; IMP mutant phenotype; ISO sequence orthology

Binding to biotin (cis-tetrahydro-2-oxothieno(3,4-d)imidazoline-4-valeric acid), the (+) enantiomer of which is very widely distributed in cells and serves as a carrier in a number of enzymatic beta-carboxylation reactions.

Genes annotated directly (4):
- Acacb (acetyl-CoA carboxylase beta): enables, IDA PMID:12949377
- Hlcs (holocarboxylase synthetase): enables, IEA; ISO
- Pc (pyruvate carboxylase): enables, IDA PMID:12949377; IMP PMID:12949377
- Acaca (acetyl-CoA carboxylase alpha): enables, IDA PMID:12949377

Identifier: GO:0009374
Synonyms: vitamin B7 binding; vitamin H binding
Parent terms: is a vitamin binding; is a monocarboxylic acid binding; is a heterocyclic compound binding; is a sulfur compound binding
